GO term: membrane protein dislocase activity
Species: Saccharomyces cerevisiae S288C
Database: Gene Ontology annotations
Description: The activity of removing a protein from a membrane, by binding to a transmembrane helical fragment of a tail-anchored protein and releasing it from the the hydrophobic region of one or both lipid bilayers. The reaction is driven by ATP hydrolysis.
Identifier: GO:0140567
Parent terms: is a protein carrier activity; is a ATP-dependent activity
Aspect: molecular function
Evidence codes: EXP inferred from experiment; IBA biological aspect of ancestor; IDA direct assay; IEA electronic annotation; IMP mutant phenotype

Genes annotated directly (7):
- MSP1 (protein-degrading AAA family ATPase MSP1): enables, IMP (part of extraction of mislocalized protein from mitochondrial outer membrane) PMID:24821790; IMP (part of extraction of mislocalized protein from mitochondrial outer membrane) PMID:24843043; IDA PMID:28712723; EXP PMID:28906250; 2 more
- PEX15 (Pex15p): contributes to, IDA (part of protein import into peroxisome matrix, receptor recycling; part of protein unfolding; has input PEX5; directly positively regulates peroxisome signal sequence receptor activity) PMID:16007078
- AFG3 (AAA family ATPase AFG3): enables, IDA (has input CCP1; part of protein maturation) PMID:17245427; IDA PMID:23283966; IDA PMID:29030426; IEA
- PEX6 (AAA family ATPase peroxin 6): contributes to, IDA (part of protein import into peroxisome matrix, receptor recycling; part of protein unfolding; has input PEX5; directly positively regulates peroxisome signal sequence receptor activity) PMID:16007078
- PEX1 (AAA family ATPase peroxin 1): contributes to, IDA (part of protein import into peroxisome matrix, receptor recycling; part of protein unfolding; has input PEX5; directly positively regulates peroxisome signal sequence receptor activity) PMID:16007078
- SPF1 (ion-transporting P-type ATPase SPF1): enables, IDA PMID:30858337; IDA PMID:32541053; IDA PMID:32973005; IBA; 1 more
- YTA12 (m-AAA protease subunit YTA12): enables, IDA (has input CCP1; part of protein maturation) PMID:17245427; IDA PMID:23283966; IDA PMID:29030426; IEA
